transposable element silencing by mRNA destabilization
Sus scrofa, Gene Ontology annotations

A transposable element silencing mechanism in which mRNAs transcribed from transposons are targeted for degradation.

Identifier: GO:0141008
Synonyms: post-transcriptional retrotransposon silencing
Parent terms: is a transposable element silencing; is a mRNA destabilization
Aspect: biological process
Evidence codes: IEA electronic annotation

Genes annotated directly (2):
- PIWIL2 (piwi like RNA-mediated gene silencing 2): involved in, IEA
- TUT4 (terminal uridylyl transferase 4): involved in, IEA
